Organism: Sus scrofa
Source: Gene Ontology annotations
Aspect: cellular component
Evidence codes: IBA biological aspect of ancestor; IEA electronic annotation

Genes annotated directly (4):
- CST11 (cystatin 11): is active in, IBA | located in, IEA
- EPPIN: is active in, IEA
- GARIN3 (golgi associated RAB2B interactor family member 3): is active in, IEA
- PMFBP1 (polyamine modulated factor 1 binding protein 1): is active in, IEA

Genes annotated directly: located in, IEA (7):
- TACR1 (tachykinin receptor 1)
- ACTL9 (actin like 9)
- ALDOA (aldolase, fructose-bisphosphate A)
- TACR2 (tachykinin receptor 2)
- CAPZA3 (capping actin protein of muscle Z-line subunit alpha 3)
- PLCZ1 (phospholipase C zeta 1)
- CYLC1 (cylicin 1)

Further genes annotated to more specific terms (15):
A0A287AE08, A0A287AJR1, A0A287BNZ6, A0A4X1THN6, A0A8W4FPD2, ADAM20, ADAM21, ADAM29, ADAM30, F1RJL7, F1S4A3, I3L6Z4, LOC110256875, LOC110258345, RHO

GO term: sperm head
The part of the late spermatid or spermatozoon that contains the nucleus and acrosome.
Identifier: GO:0061827
Parent terms: is a cellular anatomical structure
Child terms with annotated genes: sperm head plasma membrane (15)
